Complete hydatidiform mole ORPHA:254688
Homo sapiens, Enrichr library Orphanet Augmented 2021

Set type: genes associated with a disease
Resource: http://www.orphadata.org/

Genes (104):
- ACAP1 (ArfGAP with coiled-coil, ankyrin repeat and PH domains 1)
- ADGRG5 (adhesion G protein-coupled receptor G5)
- AIM2 (absent in melanoma 2)
- AKNA (AT-hook transcription factor)
- APOBEC3G (apolipoprotein B mRNA editing enzyme catalytic subunit 3G)
- ARHGAP30 (Rho GTPase activating protein 30)
- ARHGAP45 (Rho GTPase activating protein 45)
- ARHGAP9 (Rho GTPase activating protein 9)
- BIN2 (bridging integrator 2)
- BTLA (B and T lymphocyte associated)
- C16orf54 (chromosome 16 open reading frame 54)
- CCDC88B (coiled-coil and HOOK domain protein 88B)
- CCL4 (C-C motif chemokine ligand 4)
- CCR7 (C-C motif chemokine receptor 7)
- CD19 (CD19 molecule)
- CD244 (CD244 molecule)
- CD247 (CD247 molecule)
- CD300A (CD300a molecule)
- CD37 (CD37 molecule)
- CD3E (CD3 epsilon subunit of T-cell receptor complex)
- CD48 (CD48 molecule)
- CD52 (CD52 molecule)
- CD53 (CD53 molecule)
- CD79A (CD79a molecule)
- CD79B (CD79b molecule)
- CEACAM21 (CEA cell adhesion molecule 21)
- CORO1A (coronin 1A)
- CXCR3 (C-X-C motif chemokine receptor 3)
- CXorf65 (chromosome X open reading frame 65)
- CYTIP (cytohesin 1 interacting protein)
- DOK2 (docking protein 2)
- FCER2 (Fc epsilon receptor II)
- FGR (FGR proto-oncogene, Src family tyrosine kinase)
- GMFG (glia maturation factor gamma)
- GNLY (granulysin)
- GPSM3 (G protein signaling modulator 3)
- GZMB (granzyme B)
- GZMH (granzyme H)
- HCLS1 (hematopoietic cell-specific Lyn substrate 1)
- HCST (hematopoietic cell signal transducer)
- HVCN1 (hydrogen voltage gated channel 1)
- ICAM3 (intercellular adhesion molecule 3)
- IKZF1 (IKAROS family zinc finger 1)
- IL12RB1 (interleukin 12 receptor subunit beta 1)
- IL21R (interleukin 21 receptor)
- IL2RB (interleukin 2 receptor subunit beta)
- IL2RG (interleukin 2 receptor subunit gamma)
- IRF4 (interferon regulatory factor 4)
- ITGAL (integrin subunit alpha L)
- ITGB7 (integrin subunit beta 7)
- JAK3 (Janus kinase 3)
- KHDC3L (KH domain containing 3 like, subcortical maternal complex member)
- LAX1 (lymphocyte transmembrane adaptor 1)
- LCK (LCK proto-oncogene, Src family tyrosine kinase)
- LIMD2 (LIM domain containing 2)
- LTA (lymphotoxin alpha)
- LTB (lymphotoxin beta)
- LY9 (lymphocyte antigen 9)
- MAP4K1 (mitogen-activated protein kinase kinase kinase kinase 1)
- MEI1 (meiotic double-stranded break formation protein 1)
- MS4A1 (membrane spanning 4-domains A1)
- MYO1G (myosin IG)
- NCF1 (neutrophil cytosolic factor 1)
- NCF1B (neutrophil cytosolic factor 1B (pseudogene))
- NCF1C (neutrophil cytosolic factor 1C (pseudogene))
- NCR1 (natural cytotoxicity triggering receptor 1)
- NCR3 (natural cytotoxicity triggering receptor 3)
- NKG7 (natural killer cell granule protein 7)
- NLRP7 (NLR family pyrin domain containing 7)
- P2RY10 (P2Y receptor family member 10)
- P2RY8 (P2Y receptor family member 8)
- PIK3CD (phosphatidylinositol-4,5-bisphosphate 3-kinase catalytic subunit delta)
- PIK3R5 (phosphoinositide-3-kinase regulatory subunit 5)
- PIM2 (Pim-2 proto-oncogene, serine/threonine kinase)
- POU2F2 (POU class 2 homeobox 2)
- PRF1 (perforin 1)
- PSTPIP1 (proline-serine-threonine phosphatase interacting protein 1)
- PTPN7 (protein tyrosine phosphatase non-receptor type 7)
- PTPRCAP (protein tyrosine phosphatase receptor type C associated protein)
- RASAL3 (RAS protein activator like 3)
- RASGRP2 (RAS guanyl releasing protein 2)
- RHOH (ras homolog family member H)
- S1PR4 (sphingosine-1-phosphate receptor 4)
- SASH3 (SAM and SH3 domain containing 3)
- SELL (selectin L)
- SEPTIN1 (septin 1)
- SIT1 (signaling threshold regulating transmembrane adaptor 1)
- SLAMF1 (signaling lymphocytic activation molecule family member 1)
- SLAMF6 (SLAM family member 6)
- SNX20 (sorting nexin 20)
- SP140 (SP140 nuclear body protein)
- TAGAP (T cell activation RhoGTPase activating protein)
- TBC1D10C (TBC1 domain family member 10C)
- TBX21 (T-box transcription factor 21)
- TCL1A (TCL1 family AKT coactivator A)
- TIGIT (T cell immunoreceptor with Ig and ITIM domains)
- TMC8 (transmembrane channel like 8)
- TNFRSF8 (TNF receptor superfamily member 8)
- TOP6BL (TOP6B like initiator of meiotic double strand breaks)
- TRAC (T cell receptor alpha constant)
- TRAF3IP3 (TRAF3 interacting protein 3)
- TRBC2 (T cell receptor beta constant 2)
- TREML2 (triggering receptor expressed on myeloid cells like 2)
- WAS (WASP actin nucleation promoting factor)
